Organism: Homo sapiens
Source: ChEA3, Enrichr query co-occurrence library
Content: the 300 genes that most often appear with the factor in gene lists submitted for enrichment analysis

Co-occurring genes (297):
EGR1, POLR1B, LRIG1, PPP1R15A, NCOA3, ATF3, MYC, AURKB, JUN, SRCAP, DUSP12, GADD45B, CDC6, HOOK2, DDIT4, CDKN1A, TRIB3, SERPINB8, HMOX1, FANCA, BHLHE40, FOS, GDF15, IFRD1, RAD51,
GADD45A, MCM4, DDR2, POLR1G, PLK1, CHEK2, SLC3A2, MTHFD2, HHAT, OSER1, SESN2, CDC25A, MAFF, AEN, VSIG2, DDIT3, FEM1C, HSPH1, ID1, RRM2, DUSP5, TRIB1, MELTF, MCM3, MCM10,
PCNA, BRCA1, ERRFI1, PXDN, RFC4, CCN2, MCM6, POPDC1, CTDSP2, PRNP, NCAPG, GEM, ZFAND2A, DUSP6, KLF6, PDPK1, THBS1, RFC5, VEGFA, TRAF3, STIP1, PMAIP1, HBEGF, HSPD1, DTL,
SLC7A5, DNAJB1, CEBPG, WEE1, EIF5, CCNB1, COLEC11, MCM7, MXD1, AGO2, SLC7A11, KLF4, HSP90AB1, PKN1, MCM5, GTPBP4, HSP90AA1, CKS2, EXO1, ATAD2, ATF4, POLR2D, RFC3, DHX8, RGS2,
PLAGL2, BLM, FGFR1, SGK1, BIRC5, CENPF, MSH2, EPRS1, CDC7, TNFAIP3, JUNB, AURKA, FBXO5, SLC20A1, KLHL21, TTK, KIF20A, RHOB, ESPL1, TNFRSF12A, KIF11, FOSL1, MRPS12, TRIP13, MYH9,
SLC25A21, FKBP4, KIF15, CHAC1, PGF, CDC45, CCNF, ASNS, MKNK2, TOP2A, ID3, KNTC1, SERTAD1, CDK1, MRPS7, FEN1, SMC2, PHLDA1, RRP1B, EZH2, ORC6, FADS1, PTP4A3, ABL2, MKI67,
HSPA8, TIMELESS, SKP2, HELLS, CEBPB, CCNA2, ZFP36, TSC22D3, STC2, ASPM, UNG, FIGNL1, E2F1, LONP1, KDM6B, CREBBP, SLC1A5, CHORDC1, E2F6, ZNF274, DSN1, CACYBP, RAD54B, SLC25A15, CTPS1,
RFC2, FOSB, POLD1, ADM, DDX21, UBE2C, POLE2, HNRNPU, CSRNP1, PPM1D, DSCC1, HOOK1, CDT1, NOL6, DBF4, BRCA2, DPYSL2, NEURL1, E2F2, OSGIN1, RND3, CENPE, CISD2, CCNE2, ID2,
PLK2, CELSR1, PRKDC, IER5, NOP2, KIF4A, PITRM1, MYB, ABCB1, LCOR, TP53, MYBL2, SACK1D, JAG1, PIGU, IER2, GEMIN4, RACGAP1, BRIP1, NR4A1, CPA4, TXNIP, CCN1, MELK, HMGB2,
CHEK1, KHSRP, DDX39A, URB2, MAFG, CDCA5, SERPINE1, BUB1, MCL1, FZD9, E2F8, SPHK1, HSPA1A, IER3, ZNF263, GINS2, VRK3, GINS3, TCF7L1, PTBP1, DNMT3B, PLK4, NOCT, SHC1, POLR1E,
TMPO, NDC80, SRSF7, PLPPR3, CHD6, PRKCSH, SMC4, DCLRE1B, E2F7, MDM2, NFIL3, KLF10, KIFC1, CDCA7, SKIL, CDKN3, CDKN2AIP, CITED2, DNA2, NEMP1, JDP2, WDHD1, EPAS1, HMGA1, TCF7L2,
PSAT1, RRS1, ARHGEF2, CENPA, IRS2, MRPL36, TMEM97, KLF11, CHKA, NEK2, KIF14, GINS1, MTUS1, SMAD3, ILF3, SLC38A1, SHMT2, UPP1, CCDC86, IL6R, NR3C1, HECA

Transcription factor: ZNF473 (zinc finger protein 473)
